# absent heart

Organism: Mus musculus
Source: Mouse Genome Informatics, Mammalian Phenotype annotations of single-gene genotypes

absence of the hollow, muscular organ that maintains the circulation of the blood

Genes whose perturbation gives this phenotype (12):
- Afdn (afadin, adherens junction formation factor): Afdn<tm1Ytk>/Afdn<tm1Ytk> PMID:10477764
- Elof1 (ELF1 homolog, elongation factor 1): Elof1<tm1.1(KOMP)Vlcg>/Elof1<tm1.1(KOMP)Vlcg> PMID:31276560
- Fgf8 (fibroblast growth factor 8): Fgf8<tm1.2Mrt>/Fgf8<tm1.2Mrt> PMID:10421635; Fgf8<tm1.4Mrt>/Fgf8<tm1.4Mrt> PMID:10421635; Fgf8<tm1.2Mrt>/Fgf8<tm1.4Mrt> PMID:10421635
- Ldb1 (LIM domain binding 1): Ldb1<tm1Lmgd>/Ldb1<tm1Lmgd> PMID:12490556
- Lefty2 (left-right determination factor 2): Lefty2<tm1Hmd>/Lefty2<tm1Hmd> PMID:10518210
- Mesp1 (mesoderm posterior 1): Mesp1<tm4Ysa>/Mesp1<tm4Ysa> PMID:11578861; Mesp1/Mesp2<tm1Ysa>/Mesp1/Mesp2<tm1Ysa> PMID:10887078
- Mesp2 (mesoderm posterior 2): Mesp1/Mesp2<tm1Ysa>/Mesp1/Mesp2<tm1Ysa> PMID:10887078
- Mterf4 (mitochondrial transcription termination factor 4): Mterf4<tm1.2Lrsn>/Mterf4<tm1.2Lrsn> PMID:21531335
- Otx2 (orthodenticle homeobox 2): Otx2<tm1Sia>/Otx2<tm1Sia> PMID:7590242
- Pdpk1 (3-phosphoinositide dependent protein kinase 1): Pdpk1<tm1.2Mlw>/Pdpk1<tm1.2Mlw> PMID:12110585
- Tcf7l1 (transcription factor 7 like 1 (T cell specific, HMG box)): Tcf7l1<tm2Efu>/Tcf7l1<tm2Efu> PMID:14668413
- Tfb1m (transcription factor B1, mitochondrial): Tfb1m<tm1.2Lrsn>/Tfb1m<tm1.2Lrsn> PMID:19356719

Identifier: MP:0011388
Synonyms: absence of heart; acardia; cardiac agenesis; heart agenesis
Parent terms: is a abnormal heart morphology
